pontocerebellar hypoplasia type 14
Rattus norvegicus, Alliance of Genome Resources disease annotations

A pontocerebellar hypoplasia characterized by congenital onset of progressive microcephaly, poor or absent psychomotor development, and severely impaired intellectual development that has material basis in homozygous or compound heterozygous mutation in the PPIL1 gene on chromosome 6p21.2.

Identifier: DOID:0112325
Synonyms: PCH14
Parent terms: is a autosomal recessive disease; is a pontocerebellar hypoplasia
Evidence codes: IEA electronic annotation

Associated genes (1):
- Ppil1 (peptidylprolyl isomerase like 1): implicated via orthology, IEA based on PPIL1 (Hsa), Ppil1 (Mmu)
